mitochondrial ribosome binding
Caenorhabditis elegans, Gene Ontology annotations

Binding to a mitochondrial ribosome.

Identifier: GO:0097177
Parent terms: is a ribosome binding
Child terms with annotated genes: mitochondrial large ribosomal subunit binding (1)
Aspect: molecular function
Evidence codes: IBA biological aspect of ancestor

Genes annotated directly (1):
- ZK1236.1 (Translation factor GUF1 homolog, mitochondrial): enables, IBA

Further genes annotated to more specific terms (1):
mals-1
